Organism: Rattus norvegicus
Source: Rat Genome Database disease ontology annotations
Evidence codes: ISO sequence orthology; ISS sequence or structural similarity

Genes annotated directly (1):
- Armc2 (armadillo repeat containing 2): ISO from OMIM; ISO from ClinVar PMID:25741868; ISS from MouseDO

Disease: spermatogenic failure 38
A spermatogenic failure characterized by multiple morphologic abnormalities of the flagella resulting in infertility and asthenoteratozoospermia that has material basis in homozygous or compound heterozygous mutation in the ARMC2 gene on chromosome 6q21.
Identifier: DOID:0111919
Synonyms: ARMC2-RELATED DISORDER; SPGF38
Parent terms: is a autosomal recessive disease; is a spermatogenic failure
